# FOXM1 (forkhead box M1)

Organism: Homo sapiens
Source: ChEA3 tissue library, cervix
Content: genes co-expressed with the factor in samples of this tissue

Co-expressed genes (300):
SNRPA SSRP1 MYBL2 TAF6 MRPL37 PLK1 NOC2L FEN1 PRCC UBE2M SF3A1 SLC25A23 OGDH POLD2 HDGF BIRC5 MDH2 DDX23 DNAJC11 HNRNPUL1 SF3B2 CDIP1 LSM4 SNTA1 ERI3
RAD23A TUBG1 IDH3G KLHDC3 RNF167 TKT PRADC1 GALNT2 TRAP1 NME1 RNASEH2A PRDX2 ECHS1 RPL8 TUFM COPS6 IMPA2 MPP2 CHAF1A EDC3 TYMS PFN1 SF3B4 SMARCD1 BCAT2
CDC20 PARP1 TIMELESS NOLC1 SENP3 POC1A MAP7 HAUS7 PRPS1 PPP2R5D TCOF1 SIGMAR1 MRPL2 ASF1B PPME1 GPI BYSL PRDX5 ENDOG SAC3D1 EIF3B FBL NUDT1 RPA1 DNAAF5
DHX38 CMBL ZWINT NELFB UBAP2L MYDGF CCDC51 COX5A ZNF384 CKB RAP1GAP WBP11 UQCRC1 KCNK1 CIZ1 NAXE DDX41 PPP5C RASIP1 G6PD GIPC3 NDUFS6 THAP4 PDAP1 METTL13
RACK1 SRM EMD SLC25A11 MLLT1 CDKN2A GOT2 ASPHD1 CSPG5 HSD17B10 DDX54 DNAJA3 NABP2 TRIP13 DNER ERAL1 UCK2 CCT3 SLC35A4 SIX2 SLC25A6 COASY PA2G4 SMARCA4 TCEA2
PDXP ORC1 TEAD4 BBLN HNRNPAB UBL7 SNRNP25 LMAN2 AVPI1 INCENP RNF187 RHBDD2 NMT1 FGFRL1 LAS1L VKORC1 HOXC10 PSMC3 PRKCSH PIN1 PPP2R1A ATP5MC2 AGPAT1 MRM3 PIMREG
PTBP1 PIH1D1 CHERP USP5 DROSHA LTAP1 ARMC6 PHGDH GPKOW NDUFS8 EIF2AK1 ST3GAL4 KCNE5 DCPS PGM1 C19orf53 U2AF2 FAM131C PRELID1 ECSIT MCM2 BUD23 FKBP8 CUTA NRM
ERGIC1 CLPB YARS1 ITPKA GADD45GIP1 ZNF580 SEC13 DCTN1 CCT7 TECR TMEM11 EXOSC5 SHMT2 ECH1 XXYLT1 MRPL12 CAPNS1 CNOT3 CDCA5 TMED9 MLF2 ST6GALNAC4 E2F1 FARSA NRGN
CFL1 RBM42 NDUFA8 BST2 PSMD3 SND1 C8orf33 YIF1A CRIP1 MISP ENTREP3 SART1 NDUFV1 NPRL3 HCN2 B4GALT2 MRPL34 PLPPR2 NOC4L MRPL24 PEMT AIFM1 AAR2 HSPBP1 PRPF19
EXOC3 PPP4C ASB13 AURKAIP1 NOB1 TMEM109 ATP5IF1 PCGF2 NFS1 HNRNPA0 SURF2 TK1 AAAS PTMS YBX1 PRDX6 RPS3 PXMP2 PMVK FKBP2 CLPP MAPKAPK3 ATXN2L SH2D4A IMPDH1
NME2 SRP68 FLOT2 JTB GAL UBAC1 RPUSD2 TTLL12 RNF220 POLR2E FTSJ3 EIF4EBP1 CCDC124 ORAI1 HNRNPL STX10 IMMT GOLGA8UP BABAM1 IPO13 PIERCE1 KIF4A KHSRP NDUFB10 CARM1
NHERF1 INSL4 TLE5 CS AC112497.1 ELP5 REXO4 MRPS12 DDA1 MPV17L2 NUDC TMEM92 TMEM9 BCL7B RPAP1 EIF5A LMO1 URM1 CHCHD6 MRPL10 XRCC1 TIMM22 UBL4A INO80E TMEM147
